# XBP1 (X-box binding protein 1)

Organism: Homo sapiens
Source: ChEA3 tissue library, colon
Content: genes co-expressed with the factor in samples of this tissue

Co-expressed genes (300):
IGKV1D-39, IGLV1-51, IGLV2-14, IGKV2-28, IGKV1-5, IGKV3-15, IGLV2-23, IGLC2, IGLC1, IGHV4-59, ERLEC1, LAX1, IGKJ1, IGHJ4, IGKJ4, IGHV2-5, IGHJ5, PIM2, IGHGP, CH17-60O17.5, IGKC, IGLC3, IGHV3-33, TENT5C, UBE2J1,
IGKJ2, IGHG1, IGKJ3, HERPUD1, SEL1L3, IGHV3-30, IGKV2-30, IGLJ3, IGHG3, IGHV3-20, MMP12, IRF4, IGLJ2, AC233755.1, AC233755.2, DERL3, CXCL1, IGHJ3, LUM, IGKJ5, IGHV3-21, ST6GAL1, SERP1, IGLV3-25, IGHG2,
IGHJ1, IGHV2-26, IGHV3-53, SEC11C, GLCCI1, MXRA5, CH17-224D4.1, FKBP11, IGHJ2, SLC6A14, IGHV3-11, APOL1, RP11-294C11.5, IGHV3-23, AC136616.2, IGHV4-4, IGLV2-18, IGHV4-61, MZB1, IGHV5-51, AC141272.1, CH17-212P11.4, IGHV4-55, IGHV3OR16-16, IGLL5,
CFB, IGHV3OR16-9, IGHV6-1, MAPKAPK2, AC103563.4, AC245015.1, IGLV1-47, CXCL3, IGHG4, CPA3, IGHV2-70, IGLV3-1, IGHV3-7, TP53INP1, IGKV1D-8, IL1R1, IGKV2D-40, IGHA1, IGHJ3P, CHI3L1, EDEM1, CASP10, VOPP1, CH17-224D4.2, STAT3,
CCL24, IGHV3-65, CH17-60O17.7, IGHV3-15, IGHV1-46, ARFGAP3, IGHV1-17, CHST2, C2, TSPAN11, IGKV3OR2-268, CPNE5, SDC1, C1S, DUOXA2, DUOX2, MMP3, IGLV1-44, TNFRSF17, VCAM1, IGLV3-10, TMEM165, AC103563.5, SAMD9L, CTSH,
IGLV3-17, AC234582.1, TAP1, ENPP2, IGLV1-40, NOS2, SLFN11, IGHV1OR15-1, RP11-294C11.4, SEL1L, MEOX1, APLNR, C1QA, IGHV1-12, OLFM1, RP11-294C11.2, UBD, MMP10, OR2I1, IGHV3-73, CTSK, CRELD2, IGLJ1, IFNAR2, UBXN4,
IFNAR1, CREB3L2, GMDS, CXCL6, SLC40A1, IGLV3-21, GMPPB, SLAMF7, HLA-DRB1, RNF145, LL22NC03-88E1.18, PTGFR, TXNDC11, GBP1, PARP9, ENTPD1, IGLVI-20, NRG1, IGHJ2P, IL2RA, DTX3L, RP11-1166P10.8, SLC1A4, IGHV3-74, SELP,
NUCB2, ERP44, IGHV2OR16-5, PCDH17, IGHV1OR16-1, IGKV1OR2-108, IGHV3-49, TAP2, IGHV3-63, IDH2, SPCS3, SEC24A, IGHV1-67, SH3GLB1, STS, RNF19B, SUSD6, TNIP3, SSR4, ASS1, CMKLR1, CXCL9, IGHV3-19, RGS5, IGKV1-22,
MANF, WNT2, CMIP, IGKV3-11, IL17A, C1QB, MGAT1, STAT1, A2M, ADGRL2, ENTPD4, IGLV6-57, PTP4A3, IFNGR1, TRAM1, ERAP1, SERPINB7, ANGPTL2, SOCS1, HLA-DRB3, IGHV3-47, MLKL, CXCL5, CPEB4, IGHV3-48,
PMEPA1, IGLV1-41, IDO1, FURIN, IGHV7-81, CFH, MMP1, IGHV1OR15-4, RP11-361C13.1, COL15A1, IGHV3-6, ITGB6, SLAMF1, BTN3A3, APOL6, DERL1, IGLV4-60, LRP10, CFI, FNDC3A, RP11-345J4.6, IGLV10-54, IGLV2-5, TCN1, CTD-2007N20.1,
SLC39A8, PTGDS, TMEM214, ISG20, KRT6B, IGHVII-60-1, ZBP1, RAB31, NFKBIZ, MAN2B1, PLEKHG1, BDKRB2, IFI16, CD68, IGLJ7, SEC24D, BCL3, HK2, APOL2, COL14A1, ELL2, LAPTM4A, CXCL13, SYVN1, EDNRA,
TRBJ1-5, IGHV3-62, LHFPL2, TBC1D2B, MMP2, PLA2G7, ACTR3, PLEKHS1, DNAJC3, IGLV3-30, DAP, SPCS2, HLA-DRA, ZC3H12A, CYYR1, IGHV4-34, IGLC7, MUC13, IGKV1D-32, RALB, ABCA12, ATP2A3, TNFSF13, CCN4, CD38
